# MAFK (MAF bZIP transcription factor K)

Organism: Homo sapiens
Source: ChEA3, GTEx co-expression library
Content: the 300 genes whose expression follows the factor's most closely across GTEx samples

Co-expressed genes (300):
DAPK3, EOGT, SRF, SLC12A4, ADAMTSL3, SPEG, PPP1R12B, LIMS2, RRAS, DMPK, AOPEP, JPH2, PDLIM7, CSPG4, MSRB3, ILK, ITGA7, RBPMS, LRRFIP1, PKIG, CTF1, TPM2, MYOCD, CCDC107, TEAD3,
LDLRAD2, DHX35, PRKG1, PDE5A, COL4A2-AS1, CPXM2, CACNA1C, ACOT9, STK38L, CCDC102A, HACD1, NR1H2, TGFB1I1, FHL1, TCF7L1, EHBP1L1, KIF13A, VCL, TINAGL1, PDGFA, MARVELD1, SCMH1, SMTN, FLNA, GRK5,
KCNQ4, SGCA, TPM1, A4GALT, COL21A1, SORBS1, FTX, PAFAH1B3, SOD3, MAF1, GEM, COPZ2, PACERR, GLIS2, COL4A2, ESYT2, KANK2, PKD2, PRDM11, BMPR1A, SBDS, ACTN1, C1QTNF2, TNFSF12, RAB21,
TLN1, DMD, HSPB8, LZTS2, RHBDF1, DUSP3, MBNL1-AS1, CD151, MYL9, ENAH, WWTR1, SLMAP, SYDE1, MBNL1, ADAMTS9-AS2, LAMB2, PPP1R14A, SLC29A1, CAVIN1, FILIP1, PDE3A, VIPR2, RASL12, NEXN, CNN1,
MEF2D, CUEDC1, MRGPRF-AS1, LPP, ASPN, C6orf62, FILIP1L, WTIP, HSPG2, MSH2, FOXP1, FERMT2, MFAP4, SELENOM, HES4, ANO6, MOB2, LTBP3, SGCD, PCSK7, SERTAD4-AS1, HMCN1, EIPR1, TEAD2, TBC1D1,
METTL24, RAMP1, C1QTNF7, SCARF2, DLGAP4, A2M-AS1, SETBP1, TBX2-AS1, ZFHX3, KCNMB1, ACTA2-AS1, ATP6V1A, MICA, LINC01278, GPC4, PTGIS, MEF2A, PDZRN3, LMOD1, TNS1, FYCO1, SPSB1, WWC3, CALD1, DORIP1,
ARHGAP10, LINC00222, DES, RNF217, ARID5A, ARHGEF17, RASSF3, CLIC4, MYL6, MXRA7, TMEM109, UBE2Q1, DNAJB5, MYADM, SLC4A7, FOXJ2, LINC00689, PCDHB12, LINC00670, IMMP2L, LATS2, TSPAN2, SMAD7, BAG2, SSPN,
INAFM2, COL8A2, REM1, KCTD10, PHLDB2, PXDC1, ITGA1, COL4A2-AS2, MRGPRF, LAMA5, DPYSL3, IRAG1, CPED1, FBLIM1, HSPB2, RHOQ, S1PR3, CALHM5, FBXL22, PCDHB7, MFGE8, PDCD6, PDLIM3, ARHGEF39, PPP1R12A,
RBPMS2, TTC23, PLEKHG2, MAFF, CRTC3, PPP1CB, TAGLN, RBMS3, ABL1, ZBTB10, NIBAN1, HS1BP3, SMARCB1, USP3-AS1, TRIP10, SVIL, HAPLN3, MEN1, DCHS1, HACD3, CAVIN3, CRIP2, EFEMP2, GUCY1A1, CSRP1,
FRY, SYNPO, DVL3, PALLD, SIX5, LIMS1, ALDH1B1, FGFR1, NUP50, TMEM47, PLN, SRSF9, INIP, DDX41, ARL6IP1, FMOD, DIP2C, RELA, AOC3, PGM5, HAUS7, AVEN, HOXA3, MLST8, TRABD2B,
KANK1, ANO1, C1QTNF5, MYH11, SH3RF3, ZNF681, PRDM6, SYNM, MAP3K20-AS1, PCDHB9, TBXA2R, SBDSP1, MCAM, TRAF6, MYH9, PLEKHB2, C1orf54, VEZF1, CBY1, CLCN3, AGGF1, C11orf96, PRXL2C, NOX4, BRI3BP,
MAP3K20, RAB23, PTPN21, ADAMTS10, ALG8, RAP1A, PM20D2, RGS3, PDLIM4, ZNF675, SYNPO2, DOLPP1, PABPC4L, OTUB1, METTL6, OPN1SW, RNF216-IT1, CARNMT1, SLF1, ZNF343, RTL8B, AP1S1, KIF7, OGN, FBXL12
